# purine-nucleoside phosphorylase activity

Organism: Macaca mulatta
Source: Gene Ontology annotations
Aspect: molecular function
Evidence codes: IBA biological aspect of ancestor; IEA electronic annotation

Catalysis of the reaction: purine nucleoside + phosphate = purine + alpha-D-ribose 1-phosphate.

Genes annotated directly (3):
- F7H566: enables, IBA; IEA
- LACC1 (laccase domain containing 1): enables, IEA
- PNP (purine nucleoside phosphorylase): enables, IEA; IBA

Further genes annotated to more specific terms (1):
MTAP

Identifier: GO:0004731
Parent terms: is a pentosyltransferase activity
Child terms with annotated genes: S-methyl-5-thioadenosine phosphorylase activity (2); guanosine phosphorylase activity (2)
